Organism: Homo sapiens
Source: Human Reference Atlas ASCT+B tables
Organ: allen brain
References: Siletti, Kimberly et al. 2022. "Transcriptomic diversity of cell types across the adult human brain." bioRxiv. https://doi.org/10.1101/2022.10.12.511898; https://doi.org/10.1101/2022.10.12.511898

Gene markers (4):
- CRHBP (corticotropin releasing hormone binding protein)
- PITX2 (paired like homeodomain 2)
- SIM1 (SIM bHLH transcription factor 1)
- RP3-401D24.1

Cell type: Mmb_326, allen brain
Located in: hypothalamus
